# Keppen-Lubinsky syndrome ORPHA:435628

Organism: Homo sapiens
Source: Enrichr library Orphanet Augmented 2021
Set type: genes associated with a disease
Resource: http://www.orphadata.org/

Genes (101):
- AC002429
- ADAM32 (ADAM metallopeptidase domain 32)
- AL023806
- AMER3 (APC membrane recruitment protein 3)
- AP002962
- AP3B2 (adaptor related protein complex 3 subunit beta 2)
- AP4S1 (adaptor related protein complex 4 subunit sigma 1)
- ASB3 (ankyrin repeat and SOCS box containing 3)
- ASPA (aspartoacylase)
- ASTN2 (astrotactin 2)
- ATXN3 (ataxin 3)
- C12orf76 (chromosome 12 open reading frame 76)
- CACNA1A (calcium voltage-gated channel subunit alpha1 A)
- CCDC122 (coiled-coil domain containing 122)
- CCDC144A (coiled-coil domain containing 144A)
- CCDC30 (coiled-coil domain containing 30)
- CDKL5 (cyclin dependent kinase like 5)
- CFAP69 (cilia and flagella associated protein 69)
- CSMD3 (CUB and Sushi multiple domains 3)
- CYP46A1 (cytochrome P450 family 46 subfamily A member 1)
- FAM228B (family with sequence similarity 228 member B)
- FBXO15 (F-box protein 15)
- FGF13 (fibroblast growth factor 13)
- FRRS1L (ferric chelate reductase 1 like)
- GALR1 (galanin receptor 1)
- GPR137C (G protein-coupled receptor 137C)
- GPR83 (G protein-coupled receptor 83)
- HNRNPA1P54 (heterogeneous nuclear ribonucleoprotein A1 pseudogene 54)
- HTN1 (histatin 1)
- IGFL4 (IGF like family member 4)
- INTU (inturned planar cell polarity protein)
- IQCF3 (IQ motif containing F3)
- KCNB1 (potassium voltage-gated channel subfamily B member 1)
- KCNJ6 (potassium inwardly rectifying channel subfamily J member 6)
- KCNV1 (potassium voltage-gated channel modifier subfamily V member 1)
- KIAA1328 (KIAA1328)
- KIF6 (kinesin family member 6)
- KIR3DX1 (killer cell immunoglobulin like receptor, three Ig domains X1 (pseudogene))
- KPNA5 (karyopherin subunit alpha 5)
- LHFPL5 (LHFPL tetraspan subfamily member 5)
- LINC02898 (long independently transcribed non-coding RNA 2898)
- MAGI2 (membrane associated guanylate kinase, WW and PDZ domain containing 2)
- MAS1 (MAS1 proto-oncogene, G protein-coupled receptor)
- MBD5 (methyl-CpG binding domain protein 5)
- MCF2L2 (MCF.2 cell line derived transforming sequence-like 2)
- MGAT4C (MGAT4 family member C)
- MIPOL1 (mirror-image polydactyly 1)
- MROH7 (maestro heat like repeat family member 7)
- MTRFR (mitochondrial translation release factor in rescue)
- MYLK3 (myosin light chain kinase 3)
- NEGR1 (neuronal growth regulator 1)
- NOPCHAP1 (NOP protein chaperone 1)
- NOS1 (nitric oxide synthase 1)
- NPAP1 (nuclear pore associated protein 1)
- NPFFR1 (neuropeptide FF receptor 1)
- NTRK3 (neurotrophic receptor tyrosine kinase 3)
- OLA1P3 (OLA1 pseudogene 3)
- OPRD1 (opioid receptor delta 1)
- OPRM1 (opioid receptor mu 1)
- OR11A1 (olfactory receptor family 11 subfamily A member 1)
- PCDHA4 (protocadherin alpha 4)
- POU5F2 (POU domain class 5, transcription factor 2)
- PPIAL4G (peptidylprolyl isomerase A like 4G)
- PPP5D1P (PPP5 tetratricopeptide repeat domain containing 1, pseudogene)
- PTCHD1 (patched domain containing 1)
- REXO1L1P (REXO1 like 1, pseudogene)
- RGR (retinal G protein coupled receptor)
- RPAP2 (RNA polymerase II associated protein 2)
- SAG (S-antigen visual arrestin)
- SCN1A (sodium voltage-gated channel alpha subunit 1)
- SCN3B (sodium voltage-gated channel beta subunit 3)
- SCRG1 (stimulator of chondrogenesis 1)
- SERTAD4BP (SERTA domain containing 4B, pseudogene)
- SHISA9 (shisa family member 9)
- SLC1A6 (solute carrier family 1 member 6)
- SLC24A2 (solute carrier family 24 member 2)
- SLC35E3 (solute carrier family 35 member E3)
- SLC7A14 (solute carrier family 7 member 14)
- SPATA6L (spermatogenesis associated 6 like)
- SSTR2 (somatostatin receptor 2)
- ST8SIA1 (ST8 alpha-N-acetyl-neuraminide alpha-2,8-sialyltransferase 1)
- ST8SIA5 (ST8 alpha-N-acetyl-neuraminide alpha-2,8-sialyltransferase 5)
- SVOP (SV2 related protein)
- TIGD1 (tigger transposable element derived 1)
- TMC2 (transmembrane channel like 2)
- TMEM212 (transmembrane protein 212)
- TNR (tenascin R)
- TRAPPC3L (trafficking protein particle complex subunit 3L)
- UNC13C (unc-13 homolog C)
- UNC80 (unc-80 subunit of NALCN channel complex)
- WDPCP (WD repeat containing planar cell polarity effector)
- XKR4 (XK related 4)
- ZBTB8B (zinc finger and BTB domain containing 8B)
- ZC3H11D (zinc finger CCCH-type containing 11D)
- ZDHHC15 (zDHHC palmitoyltransferase 15)
- ZNF26 (zinc finger protein 26)
- ZNF382 (zinc finger protein 382)
- ZNF471 (zinc finger protein 471)
- ZNF483 (zinc finger protein 483)
- ZNF774 (zinc finger protein 774)
- ZNF891 (zinc finger protein 891)
